leucine transport (GO:0015820)
Homo sapiens, miEAA, GO Annotations indirect mature

microRNAs (405):
hsa-miR-296-3p, hsa-miR-214-3p, hsa-miR-6832-3p, hsa-miR-7854-3p, hsa-miR-365a-5p, hsa-miR-4477a, hsa-miR-27b-3p, hsa-miR-6844, hsa-miR-6762-3p, hsa-miR-5195-5p, hsa-miR-4749-5p, hsa-miR-8052, hsa-miR-4755-3p, hsa-miR-6506-5p, hsa-miR-223-3p, hsa-miR-1264, hsa-miR-5698, hsa-miR-532-3p, hsa-miR-195-5p, hsa-miR-185-5p, hsa-miR-450b-5p, hsa-miR-6856-5p, hsa-miR-4488, hsa-miR-4515, hsa-miR-6860,
hsa-miR-5000-3p, hsa-miR-1304-3p, hsa-miR-484, hsa-miR-30d-5p, hsa-miR-5008-5p, hsa-miR-4303, hsa-miR-6742-3p, hsa-miR-5189-5p, hsa-miR-3689d, hsa-miR-6821-5p, hsa-miR-24-1-5p, hsa-miR-5196-5p, hsa-miR-4471, hsa-miR-3065-3p, hsa-miR-765, hsa-miR-6852-5p, hsa-miR-631, hsa-miR-6515-5p, hsa-miR-27a-3p, hsa-miR-132-5p, hsa-miR-1295b-5p, hsa-miR-219b-5p, hsa-miR-128-3p, hsa-miR-4747-5p, hsa-miR-6783-3p,
hsa-miR-6781-5p, hsa-miR-3135a, hsa-miR-6780a-5p, hsa-miR-3136-3p, hsa-miR-2115-3p, hsa-miR-6876-5p, hsa-miR-6881-3p, hsa-miR-6813-5p, hsa-miR-1539, hsa-miR-627-3p, hsa-miR-7155-3p, hsa-miR-1249-5p, hsa-miR-3619-5p, hsa-miR-4711-5p, hsa-miR-598-3p, hsa-miR-15a-5p, hsa-miR-4690-5p, hsa-miR-30b-3p, hsa-miR-6778-3p, hsa-miR-1307-3p, hsa-miR-30a-5p, hsa-miR-338-3p, hsa-miR-6731-5p, hsa-miR-548h-3p, hsa-miR-98-5p,
hsa-miR-205-3p, hsa-miR-6499-3p, hsa-miR-6791-3p, hsa-miR-6760-5p, hsa-miR-377-3p, hsa-miR-5091, hsa-miR-6758-5p, hsa-miR-4475, hsa-miR-1273h-3p, hsa-miR-4668-5p, hsa-miR-4725-3p, hsa-miR-612, hsa-miR-5586-5p, hsa-miR-6757-5p, hsa-miR-5584-5p, hsa-miR-4302, hsa-miR-30a-3p, hsa-miR-5700, hsa-miR-548j-3p, hsa-miR-1224-3p, hsa-miR-6773-5p, hsa-miR-4796-3p, hsa-miR-3911, hsa-miR-6873-5p, hsa-miR-6851-5p,
hsa-miR-1255b-5p, hsa-miR-3689e, hsa-miR-4257, hsa-miR-1976, hsa-miR-8059, hsa-miR-939-3p, hsa-miR-6828-5p, hsa-miR-4638-5p, hsa-miR-665, hsa-miR-6786-3p, hsa-miR-3689a-3p, hsa-miR-5703, hsa-miR-125b-5p, hsa-miR-33b-5p, hsa-miR-30b-5p, hsa-miR-4781-5p, hsa-miR-6870-5p, hsa-miR-1226-5p, hsa-miR-769-5p, hsa-miR-4434, hsa-miR-6785-5p, hsa-miR-3661, hsa-miR-548ah-3p, hsa-miR-1321, hsa-miR-6793-3p,
hsa-miR-1228-3p, hsa-miR-1912-3p, hsa-miR-216a-3p, hsa-miR-6761-5p, hsa-miR-1260a, hsa-miR-4706, hsa-miR-548am-3p, hsa-miR-548ai, hsa-miR-7847-3p, hsa-miR-6129, hsa-miR-9500, hsa-miR-562, hsa-miR-140-3p, hsa-miR-6884-5p, hsa-miR-4663, hsa-miR-6085, hsa-miR-7111-3p, hsa-miR-3937, hsa-miR-23a-3p, hsa-miR-873-5p, hsa-miR-150-5p, hsa-miR-5187-5p, hsa-miR-6780b-5p, hsa-miR-6829-3p, hsa-miR-6883-5p,
hsa-miR-4734, hsa-miR-6516-5p, hsa-miR-761, hsa-miR-10a-5p, hsa-miR-6779-5p, hsa-miR-204-5p, hsa-miR-3689b-5p, hsa-miR-3199, hsa-miR-6882-3p, hsa-miR-4441, hsa-miR-3187-3p, hsa-miR-4747-3p, hsa-miR-1255a, hsa-miR-513b-3p, hsa-miR-3664-3p, hsa-miR-6875-5p, hsa-miR-193a-3p, hsa-miR-4755-5p, hsa-miR-4279, hsa-miR-4722-5p, hsa-miR-6165, hsa-miR-570-5p, hsa-miR-335-5p, hsa-miR-30e-5p, hsa-miR-504-3p,
hsa-miR-1236-5p, hsa-miR-4478, hsa-miR-521, hsa-miR-658, hsa-miR-588, hsa-miR-1538, hsa-miR-3180-5p, hsa-miR-6889-5p, hsa-miR-4481, hsa-miR-6845-3p, hsa-miR-1226-3p, hsa-miR-5006-3p, hsa-miR-3934-3p, hsa-miR-4284, hsa-miR-449b-3p, hsa-miR-5197-3p, hsa-miR-4271, hsa-miR-3196, hsa-miR-507, hsa-miR-548z, hsa-miR-196a-5p, hsa-miR-5693, hsa-miR-4516, hsa-miR-1273h-5p, hsa-miR-4745-5p,
hsa-miR-670-3p, hsa-miR-623, hsa-miR-24-2-5p, hsa-miR-6823-5p, hsa-miR-575, hsa-miR-29b-2-5p, hsa-miR-4691-5p, hsa-miR-184, hsa-miR-7106-5p, hsa-miR-193b-3p, hsa-miR-4510, hsa-miR-16-5p, hsa-miR-6799-5p, hsa-miR-6512-3p, hsa-miR-3681-3p, hsa-miR-4697-5p, hsa-miR-548x-3p, hsa-miR-3139, hsa-miR-4485-5p, hsa-miR-3689c, hsa-miR-3689b-3p, hsa-miR-181a-2-3p, hsa-miR-551b-5p, hsa-miR-548aj-3p, hsa-miR-4285,
hsa-miR-625-5p, hsa-miR-548c-3p, hsa-miR-1237-5p, hsa-miR-4436a, hsa-miR-6836-3p, hsa-miR-7151-5p, hsa-miR-194-3p, hsa-miR-4765, hsa-miR-15b-5p, hsa-miR-6814-5p, hsa-miR-626, hsa-miR-6749-3p, hsa-miR-22-3p, hsa-miR-6754-5p, hsa-miR-4700-3p, hsa-miR-557, hsa-miR-1247-3p, hsa-miR-6820-5p, hsa-miR-5701, hsa-miR-3124-3p, hsa-miR-4443, hsa-miR-26b-5p, hsa-miR-6891-5p, hsa-miR-6829-5p, hsa-miR-4739,
hsa-miR-1253, hsa-miR-7160-5p, hsa-miR-4311, hsa-miR-6724-5p, hsa-miR-4709-5p, hsa-miR-6846-3p, hsa-miR-877-3p, hsa-miR-3612, hsa-miR-3189-3p, hsa-miR-30c-5p, hsa-miR-7160-3p, hsa-miR-185-3p, hsa-miR-6816-5p, hsa-miR-6834-5p, hsa-miR-28-5p, hsa-miR-6792-3p, hsa-miR-548s, hsa-miR-4306, hsa-miR-4716-3p, hsa-miR-4287, hsa-miR-548bb-3p, hsa-miR-4691-3p, hsa-miR-574-5p, hsa-miR-6853-5p, hsa-miR-4701-5p,
hsa-miR-3180-3p, hsa-miR-4722-3p, hsa-miR-1260b, hsa-miR-4286, hsa-miR-4779, hsa-miR-186-5p, hsa-miR-4704-3p, hsa-miR-4679, hsa-miR-6787-5p, hsa-miR-8085, hsa-miR-4428, hsa-miR-6721-5p, hsa-miR-4797-5p, hsa-miR-92a-3p, hsa-miR-6804-3p, hsa-miR-4329, hsa-miR-1292-5p, hsa-miR-4756-5p, hsa-miR-3611, hsa-miR-3192-5p, hsa-miR-4745-3p, hsa-miR-3133, hsa-miR-7111-5p, hsa-miR-4270, hsa-miR-4723-5p,
hsa-miR-211-5p, hsa-miR-6728-5p, hsa-miR-6130, hsa-miR-6127, hsa-miR-4438, hsa-miR-92b-5p, hsa-miR-296-5p, hsa-miR-3182, hsa-miR-4644, hsa-miR-5186, hsa-miR-4676-5p, hsa-miR-1908-5p, hsa-miR-33a-5p, hsa-miR-4264, hsa-miR-3180, hsa-miR-3155b, hsa-miR-1285-3p, hsa-miR-619-5p, hsa-miR-6780a-3p, hsa-miR-6877-5p, hsa-miR-6825-5p, hsa-miR-6854-5p, hsa-miR-1324, hsa-miR-493-3p, hsa-miR-3173-3p,
hsa-miR-671-5p, hsa-miR-7151-3p, hsa-miR-4530, hsa-miR-3148, hsa-miR-6133, hsa-miR-23b-3p, hsa-miR-4697-3p, hsa-miR-485-5p, hsa-miR-542-3p, hsa-miR-7-5p, hsa-miR-4476, hsa-miR-4685-3p, hsa-miR-412-3p, hsa-miR-6755-5p, hsa-miR-6734-5p, hsa-miR-3126-5p, hsa-miR-7977, hsa-miR-548ac, hsa-miR-122-5p, hsa-miR-3689f, hsa-miR-383-3p, hsa-miR-6794-5p, hsa-miR-4433a-5p, hsa-miR-3187-5p, hsa-miR-3202,
hsa-miR-6509-3p, hsa-miR-126-3p, hsa-miR-6727-3p, hsa-miR-604, hsa-miR-6741-3p, hsa-miR-513a-5p, hsa-miR-3155a, hsa-miR-663a, hsa-miR-548aq-3p, hsa-miR-3154, hsa-miR-548ba, hsa-miR-4258, hsa-miR-6747-3p, hsa-miR-548d-3p, hsa-miR-3680-3p, hsa-miR-548ag, hsa-miR-149-3p, hsa-miR-7851-3p, hsa-miR-6890-3p, hsa-miR-647, hsa-miR-4531, hsa-miR-548ae-3p, hsa-miR-5697, hsa-miR-2276-3p, hsa-miR-4260,
hsa-miR-1343-3p, hsa-miR-139-3p, hsa-miR-1295a, hsa-miR-4435, hsa-miR-3179, hsa-miR-6777-5p, hsa-miR-4251, hsa-miR-365b-5p, hsa-miR-650, hsa-miR-1281, hsa-miR-708-5p, hsa-miR-4728-5p, hsa-miR-6797-5p, hsa-miR-8068, hsa-miR-3929, hsa-miR-6720-5p, hsa-miR-6770-5p, hsa-miR-1238-3p, hsa-miR-3689a-5p, hsa-miR-5582-3p, hsa-miR-7110-3p, hsa-miR-3678-3p, hsa-miR-1227-5p, hsa-miR-375-3p, hsa-miR-4267,
hsa-miR-586, hsa-miR-4650-5p, hsa-miR-196b-5p, hsa-miR-564, hsa-miR-7515
